Organism: Homo sapiens
Source: Harmonizome dataset GeneSigDB Published Gene Signatures
Set type: PubMedID
Association: gene-PubMedID associations by PubMedID of publication reporting gene signature
Measurement: association by data aggregation

Genes (112):
- ABL1 (ABL proto-oncogene 1, non-receptor tyrosine kinase)
- AKAP11 (A-kinase anchoring protein 11)
- AKIP1 (A-kinase interacting protein 1)
- ANP32E (acidic nuclear phosphoprotein 32 family member E)
- APOBEC3A (apolipoprotein B mRNA editing enzyme catalytic subunit 3A)
- APOL2 (apolipoprotein L2)
- ARL6IP5 (ARF like GTPase 6 interacting protein 5)
- BST1 (bone marrow stromal cell antigen 1)
- C5AR1 (complement C5a receptor 1)
- CASP7 (caspase 7)
- CASP8 (caspase 8)
- CD200 (CD200 molecule)
- CD34 (CD34 molecule)
- CD40LG (CD40 ligand)
- CD52 (CD52 molecule)
- CD74 (CD74 molecule)
- CDYL (chromodomain Y like)
- CEBPB (CCAAT enhancer binding protein beta)
- CSTA (cystatin A)
- CTNND1 (catenin delta 1)
- CXCL8 (C-X-C motif chemokine ligand 8)
- CYB561 (cytochrome b561)
- CYTH1 (cytohesin 1)
- DEGS1 (delta 4-desaturase, sphingolipid 1)
- DENND4A (DENN domain containing 4A)
- DERL1 (derlin 1)
- DICER1 (dicer 1, ribonuclease III)
- DLG1 (discs large MAGUK scaffold protein 1)
- DUSP7 (dual specificity phosphatase 7)
- EGFL7 (EGF like domain multiple 7)
- FCER1G (Fc epsilon receptor Ig)
- FOS (Fos proto-oncogene, AP-1 transcription factor subunit)
- FOSB (FosB proto-oncogene, AP-1 transcription factor subunit)
- FTH1 (ferritin heavy chain 1)
- G0S2 (G0/G1 switch 2)
- GIMAP5 (GTPase, IMAP family member 5)
- GIMAP6 (GTPase, IMAP family member 6)
- GLS (glutaminase)
- H1-3 (H1.3 linker histone, cluster member)
- H1-4 (H1.4 linker histone, cluster member)
- H1-5 (H1.5 linker histone, cluster member)
- H3C2 (H3 clustered histone 2)
- H3C3 (H3 clustered histone 3)
- H3C7 (H3 clustered histone 7)
- H3C8 (H3 clustered histone 8)
- HCCS (holocytochrome c synthase)
- HCP5 (HLA complex P5)
- HLA-DPA1 (major histocompatibility complex, class II, DP alpha 1)
- HLA-DRA (major histocompatibility complex, class II, DR alpha)
- HLA-DRB1 (major histocompatibility complex, class II, DR beta 1)
- IL15RA (interleukin 15 receptor subunit alpha)
- ITGA5 (integrin subunit alpha 5)
- ITPR1 (inositol 1,4,5-trisphosphate receptor type 1)
- JUNB (JunB proto-oncogene, AP-1 transcription factor subunit)
- KCTD5 (potassium channel tetramerization domain containing 5)
- KLF4 (KLF transcription factor 4)
- LBH (LBH regulator of Wnt signaling pathway)
- LCN2 (lipocalin 2)
- LDLRAP1 (low density lipoprotein receptor adaptor protein 1)
- LEMD3 (LEM domain containing 3)
- LEPROTL1 (leptin receptor overlapping transcript like 1)
- LTF (lactotransferrin)
- LUZP1 (leucine zipper protein 1)
- MACO1 (macoilin 1)
- MARCHF6 (membrane associated ring-CH-type finger 6)
- MBNL2 (muscleblind like splicing regulator 2)
- MIR3187 (microRNA 3187)
- MPO (myeloperoxidase)
- MTMR1 (myotubularin related protein 1)
- MTNAP1 (mitochondrial nucleoid associated protein 1)
- MXD1 (MAX dimerization protein 1)
- NCOA3 (nuclear receptor coactivator 3)
- NPDC1 (neural proliferation, differentiation and control 1)
- PADI2 (peptidyl arginine deiminase 2)
- PHF10 (PHD finger protein 10)
- PLAUR (plasminogen activator, urokinase receptor)
- PPM1F (protein phosphatase, Mg2+/Mn2+ dependent 1F)
- PRKCH (protein kinase C eta)
- PRTN3 (proteinase 3)
- PSEN1 (presenilin 1)
- PTP4A3 (protein tyrosine phosphatase 4A3)
- PTPRCAP (protein tyrosine phosphatase receptor type C associated protein)
- RAB2A (RAB2A, member RAS oncogene family)
- RAB6A (RAB6A, member RAS oncogene family)
- RALGDS (ral guanine nucleotide dissociation stimulator)
- RB1CC1 (RB1 inducible coiled-coil 1)
- RHOC (ras homolog family member C)
- RNASE2 (ribonuclease A family member 2)
- RNASE3 (ribonuclease A family member 3)
- RNF14 (ring finger protein 14)
- S100A12 (S100 calcium binding protein A12)
- S100P (S100 calcium binding protein P)
- SAT1 (spermidine/spermine N1-acetyltransferase 1)
- SECISBP2L (SECIS binding protein 2 like)
- SERPINB8 (serpin family B member 8)
- SLC12A7 (solute carrier family 12 member 7)
- SMAD3 (SMAD family member 3)
- SOCS2 (suppressor of cytokine signaling 2)
- SOCS5 (suppressor of cytokine signaling 5)
- SYNJ2 (synaptojanin 2)
- TENT5C (terminal nucleotidyltransferase 5C)
- TMEM185B (transmembrane protein 185B)
- TMEM268 (transmembrane protein 268)
- TNFRSF10B (TNF receptor superfamily member 10b)
- TRIM22 (tripartite motif containing 22)
- TTF1 (transcription termination factor 1)
- TUBB2A (tubulin beta 2A class IIa)
- TYW2 (tRNA wybutosine-synthesizing protein 2)
- UBA6 (ubiquitin like modifier activating enzyme 6)
- UBR5 (ubiquitin protein ligase E3 component n-recognin 5)
- XPC (XPC complex subunit, DNA damage recognition and repair factor)
- ZFP36 (ZFP36 zinc finger CCCH-type)

Gene list: 16617318-SuppTable2
Study: PMID:16617318
Link: http://genesigdb.org/genesigdb/signaturedetail.jsp?signatureId=16617318-SuppTable2
